Organism: Danio rerio
Source: Alliance of Genome Resources disease annotations
Evidence codes: IEA electronic annotation

Associated genes (1):
- polr3b (polymerase (RNA) III (DNA directed) polypeptide B): implicated via orthology, IEA based on POLR3B (Hsa)

Disease: hypomyelinating leukodystrophy 8
A hypomyelinating leukodystrophy characterized by autosomal recessive inheritance of early childhood onset of cerebellar ataxia, mild intellectual disabilities associated with diffuse hypomyelination and variable development of oligodontia and/or hypogonadotropic hypogonadism that has material basis in compound heterozygous mutation in the POLR3B gene on chromosome 12q23.
Identifier: DOID:0060797
Synonyms: 4H leukodystrophy 2; cerebellar hypoplasia with endosteal sclerosis; endosteal sclerosis-cerebellar hypoplasia syndrome; HLD8; hypomyelinating leukodystrophy 8 with or without oligodontia and-or hypogonadotropic hypogonadism
Parent terms: is a autosomal recessive disease; is a cerebellar ataxia; is a hypomyelinating leukodystrophy; is a osteosclerosis; is a Neurodevelopmental Disorders
